axon ensheathment
Rattus norvegicus, Gene Ontology annotations

Any process in which the axon of a neuron is insulated, and that insulation maintained, thereby preventing dispersion of the electrical signal.

Identifier: GO:0008366
Synonyms: cellular axon ensheathment
Parent terms: is a ensheathment of neurons
Child terms with annotated genes: axon ensheathment in central nervous system (33); peripheral nervous system axon ensheathment (33); myelination (155)
Aspect: biological process
Evidence codes: IEP expression pattern; ISO sequence orthology

Genes annotated directly (1):
- Prx (periaxin): involved in, IEP PMID:8155317

Genes annotated directly: acts upstream of or within, ISO (4):
Cldn11, Plp1, Ppard, Qki

Further genes annotated to more specific terms (152):
Abca2, Abcd1, Abcd2, Acer3, Adam22, Adgrg1, Adgrg6, Afg3l2, Akt1, Akt2, Amigo1, Ank2, Arhgef10, Aspa, Atrn, B4galt5, B4galt6, Bcas1, Cadm4, Ccdc39, Cd9, Cfh, Ckap5, Cldn5, Clu,
Cmtm8, Cnp, Cntn1, Cntn2, Cntnap1, Cntnap2, Col6a1, Cxcr4, Dag1, Degs1, Dhh, Dicer1, Egr2, Eif2b2, Eif2b4, Eif2b5, Enpp1, Epb41l3, Erbb2, Erbb3, Ercc2, Fa2h, Fgfr3, Fig4, Gal3st1,
Galc, Gjc3, Gnpat, Gpc1, Gpm6b, Grb2, Hes5, Hexa, Hexb, Hras, Hycc1, Id4, Ilk, Itgb4, Jam3, Kcnj10, Kel, Large1, Lgi4, Lpar1, Mag, Mal, Mal2, Map2k1, Map2k2,
Mapk1, Mapk3, Mbp, Megf10, Mios, Mir100, Mir138-1, Mir138-2, Mir140, Mir146b, Mir195, Mir204, Mir23b, Mir24-1, Mir24-2, Mir27b, Mir30a, Mir34a, Mobp, Mpdz, Mpz, Mtmr2, Myo5a, Myoc, Myrf,
Nab1, Nab2, Ncmap, Ncstn, Ndrg1, Nf1, Nfasc, Nkx6-2, Nrg1, Ntf3, Ntrk2, Ntrk3, Olig2, Pals1, Pard3, Pi4ka, Pikfyve, Plec, Pllp, Pmp22, Pomgnt1, Pou3f1, Pou3f2, Psap, Pten,
Rab40c, Raf1, Scd2, Scn2a, Scn8a, Selenoi, Serinc5, Sh3tc2, Sirt2, Ski, Slc25a46, Slc8a3, Sod1, Sos1, Sox10, Tenm4, Tgfb1, Tlr2, Tmem163, Tnfrsf21, Tppp, Tsc1, Tspan2, Ugt8, Ulk4,
Xk, Zfp24
